# HES4 (hes family bHLH transcription factor 4)

Organism: Homo sapiens
Source: ChEA3 tissue library, osteoblast
Content: genes co-expressed with the factor in samples of this tissue

Co-expressed genes (300):
AL031664.1, ADGRG4, ZFP42, TMC6, BFSP1, FCGBP, TMEM63C, DPPA4, TRIML2, KCNK3, HOPX, SH2D3C, ESX1, GLP2R, RASGRP2, DNM1P34, ANXA3, AC027612.6, CHCHD10, C1orf122, SLC30A8, CALCR, CACNA1B, AP000304.12, RNASEH1P2,
MOV10L1, LHX8, SELENOM, RP11-851M3.1, COL18A1, RNASEH1P1, ISYNA1, CHAT, PKP2, SLC18A3, SERF2, NHERF2, ATP2B3, PMAIP1, MMP23B, SPINK5, KRT10, NUTM2F, ZNF232, RAC3, DDX11L16, RABAC1, TSR3, TM6SF1, OR7E1P,
SLC17A1, FBP2, OLAH, KLHL30, SHC2, EVA1B, LCN12, MIOX, RPL24P8, TBX1, FTLP17, RP11-578F21.10, C1orf87, FAAP20, MPLKIP, AC022153.1, LRIT2, PKIB, EDN2, DCHS2, RPL9P18, KRT8, ZNF358, PCDHA7, CDC34,
RP11-63E16.1, PPP1R3A, TGFBR3L, PGBD4P8, CTD-2544L4.1, IGSF1, ZNF428, EPHX3, NICOL1, PCDHAC1, RP11-83M16.1, CNN2P7, RNF7, CALY, SLC6A10P, PPP1R35, RPL23AP73, AC136616.1, LCN9, TP53TG3F, GYG1P2, AC133551.1, COL4A5, COL4A6, ZNF580,
VN2R10P, DDX11L9, MRPL41, UBE2J2, PGLS, CLSTN2, S100A7, NDST3, CH507-254M2.5, SULT1C4, OR51E1, YRDCP1, C12orf75, FBXL15, FKBP1B, GPR63, ALKBH7, BMS1P13, OR13D3P, SERF1A, A1BG, FP325317.1, BTBD7P1, CSPG4P13, CERS4,
ITIH3, ZNF524, RPL31P50, TRIM7, SLC25A6P2, SP8, OXLD1, DYSF, FLYWCH2, ATP5F1D, RGS19, ECI1, IL31RA, ARID5A, TP53TG3B, COMTD1, RAB24, TP53TG3, CTA-242H14.1, BMS1P10, NME3, AP006285.1, AP006285.2, FBXO2, SYTL1,
INKA1, RASSF7, SUCNR1, TJP3, NME4, ABCB1, ZNF702P, RP3-497J21.1, JOSD2, HSD17B14, EID2, HMGB1P4, MTCO3P43, RP11-740C1.2, BMS1P8, RP11-420H19.3, PTPMT1, SYT16, HEPACAM, FBN2, IMMP1LP3, RGS14, BRSK2, NR2F6, CCL3P1,
MZT2B, TPGS1, CCNB1IP1, RP11-259P6.3, METTL23, ZNF205, TRIM71, GNB5, CROCCP5, SWSAP1, OC90, TBXA2R, HACD1, SPARCL1, ZFHX3, PRDX5, CLUHP4, ATG10, GP1BB, DDX11L5, NUDT16L1, DUX4L26, GRAP2, TRIML1, MPST,
DMD, FAHD2B, CCDC107, DOC2GP, OR13H1, PFDN2, CHMP4C, LSM1, ICAM4, LIMD2, ZNF414, PCDHA11, S1PR4, ZNF579, DEF8, TFEB, GPSM3, LINC02694, CROCCP1, CTD-2015B23.2, PNMT, LAMP3, RPL12P42, MDFI, MICOS13,
ABHD12, ZFP57, ANAPC16, AMN, MAP1LC3A, TOX3, ADA2, RP11-14I2.2, MYLK2, COMMD6, TACSTD2, ZNF771, LGI3, CCDC28B, GCNT2, RP11-588L15.1, PGP, NDUFS7, ABCG4, NDUFC2, CTC-543D15.1, RPL29P33, CBY2, MZT2A, ENDOG,
OPRPN, TRAPPC5, GPAA1P2, TLL1, IFT20, MMRN1, RP1-139D8.6, RP11-326C3.4, TIMM13, H2BC27P, PPP2R2D, SFTPC, FFAR4, BCAT2, RPS9, MARCHF9, CIROZ, SOWAHB, MIEN1, OR1AB1P, NPB, SELENOH, ANTKMT, SYT8, IFITM5,
ACHE, DRC12, CA15P1, RPL27A, TIMM9, NT5C, MRPL32, NKX6-2, SPSB3, MRPL34, GIPC3, RAB4A, WASHC1, RP11-691N7.6, RPS26, RPL23, MPP7, RPLP1, MRPS26, KCNH8, APOE, MAGIX, EMC6, IGFBP7, RAB5IF
